Glutathione Synthesis And Recycling R-HSA-174403
Homo sapiens, Enrichr library Reactome 2022

Set type: genes taking part in a curated pathway
Resource: https://reactome.org/download-data

Genes (12):
CHAC1, GGCT, GGT1, CHAC2, GCLC, GGT5, GGT6, OPLAH, PRNP, GGT7, GCLM, CNDP2
